Organism: Schizosaccharomyces pombe
Source: PomBase single-locus phenotype annotations

Genes whose perturbation gives this phenotype (4):
- abo1 (ATPase histone chaperone Abo1): abo1delta (deletion, Chromatin immunoprecipitation experiment) PMID:32269268
- ago1 (argonaute): ago1delta (deletion, Chromatin immunoprecipitation experiment) PMID:22144463
- pab2 (poly(A)-binding protein Pab2): pab2delta (deletion, Chromatin immunoprecipitation experiment) PMID:22144463
- ssm4 (dynactin microtubule-binding subunit, p150-Glued Ssm4): ssm4-prom::ura4 (other, Knockdown, Chromatin immunoprecipitation experiment) PMID:22144463

Phenotype: decreased histone H3-K9 dimethylation at heterochromatin island at meiotic gene during vegetative growth
A cellular process phenotype observed in the vegetative growth phase of the life cycle in which dimethylation of lysine at position 9 of histone H3 is decreased at heterochromatin islands near genes that are normally expressed during the meiotic cell cycle.
Identifier: FYPO:0007531
Synonyms: decreased histone H3 K9 dimethylation at heterochromatin island at meiotic gene during vegetative growth; decreased histone H3-K9 dimethylation at heterochromatin island at meiosis gene during vegetative growth; decreased histone H3K9 dimethylation at heterochromatin island at meiotic gene during vegetative growth; decreased histone H3K9me2 at heterochromatin island at meiotic gene during vegetative growth; reduced histone H3-K9 dimethylation at heterochromatin island at meiotic gene during vegetative growth
Parent terms: is a decreased histone H3-K9 dimethylation at heterochromatin island during vegetative growth
